Organism: Canis lupus familiaris
Source: Gene Ontology annotations
Aspect: biological process
Evidence codes: IEA electronic annotation; ISS sequence or structural similarity

Genes annotated directly (1):
- FUT9 (fucosyltransferase 9): involved in, ISS; IEA

GO term: Lewis x epitope biosynthetic process
The chemical reactions and pathways resulting in the formation of a Lewis x epitope, a trisaccharide (beta-D-galactosyl-(1,4)-[alpha-L-fucosyl-(1,3)]-N-acetyl-beta-D-glucosamine) expressed on several glycolipids, glycoproteins, and proteoglycans of the nervous system. The related Lewis x epitope is formed by alpha(1,3) fucosylation of the N-acetylglucosaminyl residue of a type 2 histo-blood group antigen precursor disaccharide.
Identifier: GO:0106402
Parent terms: is a carbohydrate derivative biosynthetic process
